Kinase: RYK (receptor like tyrosine kinase)
Species: Homo sapiens
Database: KEA3, BioGRID 2021 library
Content: binding partners from BioGRID

Interacting proteins (85):
- ABI1 (abl interactor 1)
- ADGRA2 (adhesion G protein-coupled receptor A2)
- ADGRA3 (adhesion G protein-coupled receptor A3)
- AGK (acylglycerol kinase)
- AIFM1 (apoptosis inducing factor mitochondria associated 1)
- APLP2 (amyloid beta precursor like protein 2)
- CD276 (CD276 molecule)
- CDC37 (cell division cycle 37, HSP90 cochaperone)
- CDH2 (cadherin 2)
- CDH5 (cadherin 5)
- CDHR1 (cadherin related family member 1)
- CDK1 (cyclin dependent kinase 1)
- CEACAM21 (CEA cell adhesion molecule 21)
- CELSR1 (cadherin EGF LAG seven-pass G-type receptor 1)
- CELSR2 (cadherin EGF LAG seven-pass G-type receptor 2)
- CELSR3 (cadherin EGF LAG seven-pass G-type receptor 3)
- CFTR (CF transmembrane conductance regulator)
- CNNM2 (cyclin and CBS domain divalent metal cation transport mediator 2)
- CNNM3 (cyclin and CBS domain divalent metal cation transport mediator 3)
- CTNNA1 (catenin alpha 1)
- CTNNB1 (catenin beta 1)
- CYFIP1 (cytoplasmic FMR1 interacting protein 1)
- DCHS1 (dachsous cadherin-related 1)
- DSC2 (desmocollin 2)
- DSC3 (desmocollin 3)
- DSG2 (desmoglein 2)
- DYNC1H1 (dynein cytoplasmic 1 heavy chain 1)
- ELAVL1 (ELAV like RNA binding protein 1)
- EPHA4 (EPH receptor A4)
- EPHB2 (EPH receptor B2)
- EPHB3 (EPH receptor B3)
- FAT3 (FAT atypical cadherin 3)
- FAT4 (FAT atypical cadherin 4)
- FREM2 (FRAS1 related extracellular matrix 2)
- ITM2B (integral membrane protein 2B)
- ITM2C (integral membrane protein 2C)
- MAPK1 (mitogen-activated protein kinase 1)
- MAPK3 (mitogen-activated protein kinase 3)
- MIB1 (MIB E3 ubiquitin protein ligase 1)
- MICA (MHC class I polypeptide-related sequence A)
- MILR1 (mast cell immunoglobulin like receptor 1)
- MOV10 (Mov10 RNA helicase)
- NCKAP1 (NCK associated protein 1)
- NCR3LG1 (natural killer cell cytotoxicity receptor 3 ligand 1)
- NOMO3 (NODAL modulator 3)
- NPEPPS (aminopeptidase puromycin sensitive)
- NPM1 (nucleophosmin 1)
- NRP2 (neuropilin 2)
- NUP93 (nucleoporin 93)
- NXF1 (nuclear RNA export factor 1)
- OSGEP (O-sialoglycoprotein endopeptidase)
- PARP1 (poly(ADP-ribose) polymerase 1)
- PCDH20 (protocadherin 20)
- PCDH7 (protocadherin 7)
- PCDH9 (protocadherin 9)
- PCDHGA11 (protocadherin gamma subfamily A, 11)
- PCNA (proliferating cell nuclear antigen)
- PPM1B (protein phosphatase, Mg2+/Mn2+ dependent 1B)
- PPP3CA (protein phosphatase 3 catalytic subunit alpha)
- PRKDC (protein kinase, DNA-activated, catalytic subunit)
- PTK7 (protein tyrosine kinase 7 (inactive))
- PTPRF (protein tyrosine phosphatase receptor type F)
- PTPRR (protein tyrosine phosphatase receptor type R)
- PTPRS (protein tyrosine phosphatase receptor type S)
- PVR (PVR cell adhesion molecule)
- RAET1E (retinoic acid early transcript 1E)
- RHOT2 (ras homolog family member T2)
- SHMT2 (serine hydroxymethyltransferase 2)
- SIGLECL1 (SIGLEC family like 1)
- SLC39A5 (solute carrier family 39 member 5)
- ST13 (ST13 Hsp70 interacting protein)
- TFRC (transferrin receptor)
- TIMM50 (translocase of inner mitochondrial membrane 50)
- TMED10 (transmembrane p24 trafficking protein 10)
- TMEM59 (transmembrane protein 59)
- TNFSF8 (TNF superfamily member 8)
- TP53 (tumor protein p53)
- TRAP1 (TNF receptor associated protein 1)
- UBC (ubiquitin C)
- VIM (vimentin)
- VPS26A (VPS26 retromer complex component A)
- VPS35 (VPS35 retromer complex component)
- WASF1 (WASP family member 1)
- WASF2 (WASP family member 2)
- WASF3 (WASP family member 3)
